Organism: Homo sapiens
Source: ChEA3 tissue library, urinary
Content: genes co-expressed with the factor in samples of this tissue

Co-expressed genes (300):
L1TD1, ZFP42, CNMD, LIN28A, USP44, TRIM71, NLGN4X, DNMT3B, RP11-640N20.6, CRIPTO, C1orf94, VRTN, POU5F1, FGFBP3, GUCA1A, SOX2, DPPA4, POLR3G, CYP2A13, ZSCAN10, SLC7A3, CFAP95, HES3, NANOGP8, LRAT,
RP11-277E18.2, RPL39L, GET1P1, DPPA5, OPTC, LRRN1, AASS, UCMA, CCDC63, CACNG7, GABRB3, IGSF1, GABRA5, RIT2, RP5-1155K23.4, FAM131B, GRID2, PTPRZ1, OTX2, PHC1, NR6A1, PMEL, ANOS1, RP11-359E7.3, C13orf42,
SEPHS1, FEZF1, NKAIN1, TUNAR, NAP1L3, CRABP1, RND2, SYNDIG1L, HLA-DPA3, AP1S2, KRTAP13-4, LHFPL1, RP11-486M3.3, NLN, UGP2, RP11-320A16.1, HNRNPA1, HAPLN4, CENPVL1, RP11-141O19.1, GARIN1B, C19orf84, CPNE9, VASH2, HSP90AB1,
TMEM132B, DAZL, SYT6, APELA, PCYT1B, LRRK1, GPR176, GYG2, GRPR, OR52A1, CUZD1, GPC4, CTD-2561J22.3, SINHCAF, MTA3, PLA2G3, GPR139, SALL2, HCN4, RP11-547M24.1, BNIP3P9, CRYGEP, CRYBA4, PROKR1, C5orf47,
MSANTD3-TMEFF1, FOXH1, PRDM14, HTR1A, TMEM151B, RP11-350D17.3, CAMKV, GH2, MEGF10, CTD-2537I9.19, CHGA, UNC5D, ECEL1P2, GPM6B, GLT1D1, CCDC172, STK26, CTPS2, CALN1, ZIC3, SLC2A3, GPR19, DPPA3, PSIP1, PKIB,
TAFA4, PDYN, MOB4, RP11-114H24.2, VN1R46P, FOXA3, ADD2, HHLA1, M1AP, INPP5F, AKAP14, CCKBR, PABPC1L2B, GTF2E1, KLHL7, ATP1A2, EIF4E1B, PLAAT5, SPATA31A6, ZNF649, OR52N2, RP11-478C6.5, ECEL1P1, IGF2BP3, RP11-240B13.2,
ABHD12B, CHRNA9, VAT1L, PTPN5, CENPH, IDO1, DPYSL3, CEBPZ, RPL7P20, EIF2AK4, CYP2S1, TESMIN, CDX4, CYP26A1, SALL4, SLC25A3P1, CATSPER4, RP11-359H3.1, PLP1, CCNB1IP1, CCNG1, RAB39B, NANOGP2, CDCA7L, CST11,
CNTNAP2, NUDCD1, GCNT2, MSH2, NDUFAF7, HSPE1-MOB4, FKBP1B, TNFSF11, ANO10, HAUS1, RMI2, ETV3L, RAB3C, FNDC7, PDZD4, SCGB3A2, KIF5A, PPM1J, JPH4, SLC27A6, GLS2, TEX13B, C2orf78, SLC16A1, BUB1B,
TMEM121B, PAK1, PAICSP7, CD24, RNASEH1P1, NELL2, PPP1CC, TMSB15A, RIMS3, LRRC37A12P, SYN3, RP11-554D14.2, ZC4H2, SEPTIN3, SCG3, GDPD2, CLDN6, TSLIG3B, NKX1-2, ACTN3, OR7E5P, HTR3A, RAD1P2, CHEK2, ZDHHC22,
TMEM132D, NUDT10, CRYGB, AGPAT5, DPPA2, LCK, ZNF589, ZFAND6, SET, GLT6D1, NFE2L3, SCG5, RP11-78F17.3, GFPT2, GALNTL5, PPIAP14, SLC39A10, SELENOV, IGSF21, SNRPN, CTD-2195M15.1, GFY, NUP54, MAGEB3, B3GNT7,
IGLON5, PYDC1, TAFA3, AZGP1P2, CCNJ, EQTN, FZD7, ZNF738, NAP1L2, BCAT1, GRIA4, DCAF13, RBPMS2, LARP7, WIPF3, TDRP, CA14, CA11, RLN3, ZMAT4, DEPDC1B, CRYBB1, LCN9, TRAPPC13P1, RP11-168P6.2,
ABCB10P1, CNKSR2, SOX3, AC084121.17, TENT5B, KLHL23, ZIK1, PIMREG, MOB3B, MYOZ3, NASP, TNFRSF8, RP11-420K14.3, SEC11A, PROKR2, PCDHA11, CTSV, TSGA10IP, GJA1, NPM1, SFRP1, MAGEB1, MEIOB, LRIG1, MSX2P1

Transcription factor: TERF1 (telomeric repeat binding factor 1)
